# E2F6

Organism: Homo sapiens
Source: miEAA, miRTarBase mature

microRNAs (81):
hsa-miR-1288-3p, hsa-miR-193b-3p, hsa-miR-4769-5p, hsa-miR-6726-5p, hsa-miR-6778-5p, hsa-miR-4515, hsa-miR-137-3p, hsa-let-7c-5p, hsa-let-7a-5p, hsa-miR-1827, hsa-miR-548aa, hsa-miR-1252-3p, hsa-miR-4650-3p, hsa-miR-6855-3p, hsa-miR-4644, hsa-miR-4501, hsa-miR-5009-5p, hsa-miR-4654, hsa-let-7d-5p, hsa-miR-8058, hsa-miR-6766-5p, hsa-miR-4529-3p, hsa-miR-6856-5p, hsa-miR-4678, hsa-miR-5192,
hsa-miR-4513, hsa-miR-3927-3p, hsa-miR-345-5p, hsa-miR-4648, hsa-miR-6081, hsa-miR-759, hsa-miR-548ap-3p, hsa-miR-4500, hsa-miR-6758-5p, hsa-miR-6827-5p, hsa-miR-185-5p, hsa-miR-548g-3p, hsa-miR-331-5p, hsa-miR-5582-5p, hsa-miR-3135b, hsa-miR-151a-5p, hsa-miR-4797-5p, hsa-let-7b-5p, hsa-let-7f-5p, hsa-miR-299-3p, hsa-miR-421, hsa-miR-28-5p, hsa-miR-5591-3p, hsa-miR-548ay-3p, hsa-miR-548at-3p,
hsa-miR-4709-5p, hsa-miR-3646, hsa-miR-124-3p, hsa-miR-920, hsa-let-7g-5p, hsa-miR-4468, hsa-miR-6809-5p, hsa-miR-548t-3p, hsa-miR-3616-3p, hsa-miR-4649-3p, hsa-miR-1269a, hsa-miR-4300, hsa-miR-202-3p, hsa-miR-548as-3p, hsa-miR-98-5p, hsa-miR-5591-5p, hsa-let-7e-5p, hsa-miR-6090, hsa-miR-6831-5p, hsa-miR-4487, hsa-miR-6771-3p, hsa-miR-2355-3p, hsa-miR-676-3p, hsa-miR-4458, hsa-miR-1233-5p,
hsa-let-7i-5p, hsa-miR-193a-3p, hsa-miR-548av-3p, hsa-miR-1269b, hsa-miR-4306, hsa-miR-4740-5p
